# ceramide phosphoethanolamine synthase activity

Organism: Danio rerio
Source: Gene Ontology annotations
Aspect: molecular function
Evidence codes: IBA biological aspect of ancestor

Catalysis of the reaction: an N-acyl-sphingoid base + CDP-ethanolamine = an N-acyl-sphingoid 1-phosphoethanolamine + CMP + H+.

Genes annotated directly (1):
- sgms2a (sphingomyelin synthase 2a): enables, IBA

Identifier: GO:0002950
Parent terms: is a phosphotransferase activity, for other substituted phosphate groups
